fumarate metabolic process
Pseudomonas aeruginosa PAO1, Gene Ontology annotations

The chemical reactions and pathways involving fumarate, the anion of trans-1,2-ethenedicarboxylic acid, the diastereoisomer of maleate. It is a key intermediate in metabolism and is formed in the TCA cycle from succinate and converted into malate.

Identifier: GO:0006106
Synonyms: fumarate metabolism
Parent terms: is a dicarboxylic acid metabolic process
Aspect: biological process
Evidence codes: IBA biological aspect of ancestor; IEA electronic annotation

Genes annotated directly (2):
- fumC1 (fumarate hydratase): involved in, IEA; IBA
- fumC2 (fumarate hydratase): involved in, IEA
